# PTPRD

Organism: Homo sapiens
Source: Harmonizome dataset DEPOD Substrates of Phosphatases
Set type: phosphatase
Association: substrate-phosphatase associations from curation of literature and protein informatics databases
Measurement: association by data aggregation

protein tyrosine phosphatase, receptor type, D. The protein encoded by this gene is a member of the protein tyrosine phosphatase (PTP) family. PTPs are known to be signaling molecules that regulate a variety of cellular processes including cell growth, differentiation, mitotic cycle, and oncogenic transformation. This PTP contains an extracellular region, a single transmembrane segment and two tandem intracytoplasmic catalytic domains, and thus represents a receptor-type PTP. The extracellular region of this protein is composed of three Ig-like and eight fibronectin type III-like domains. Studies of the similar genes in chicken and fly suggest the role of this PTP is in promoting neurite growth, and regulating neurons axon guidance. Multiple alternatively spliced transcript variants of this gene have been reported. A related pseudogene has been identified on chromosome 5. [provided by RefSeq, Jan 2010] (NCBI Entrez Gene Database, 5789)

Genes (1):
- STAT3 (signal transducer and activator of transcription 3)

Link: http://www.koehn.embl.de/depod/showp.php?gene=PTPRD
